Set: CCNB1
Species: Homo sapiens
Database: Enrichr library BioPlex 2017
Set type: proteins that physically interact with the named protein or belong to its complex
Resource: http://bioplex.hms.harvard.edu/

Genes (16):
CKS2, CDK1, IKZF5, PRPSAP2, PCNA, CDK7, CDK5, FZR1, NGB, CKS1B, CDK2, LRRFIP1, PTGR3, CDK3, PARVA, GAS2L1
